Organism: Homo sapiens
Source: MSigDB 2026.2.Hs, Human Phenotype Ontology

Members (12):
- CD3G (CD3 gamma subunit of T-cell receptor complex)
- DHRS3 (dehydrogenase/reductase 3)
- ELF4 (E74 like ETS transcription factor 4)
- ITGAV (integrin subunit alpha V)
- KDM6A (lysine demethylase 6A)
- KMT2D (lysine methyltransferase 2D)
- MNX1 (motor neuron and pancreas homeobox 1)
- NCF4 (neutrophil cytosolic factor 4)
- PAN2 (poly(A) specific ribonuclease subunit PAN2)
- PKP1 (plakophilin 1)
- SYK (spleen associated tyrosine kinase)
- TGFB1 (transforming growth factor beta 1)

Gene list: HP_ANAL_FISTULA
Anal fistula. An abnormal connection between the epithelialised surface of the anal canal and the perianal skin. [https://orcid.org/0000-0002-0736-9199]
Exact source: HP:0010447
